# decreased lithium import

Organism: Schizosaccharomyces pombe
Source: PomBase single-locus phenotype annotations

A cellular process phenotype observed in the vegetative growth phase of the life cycle in which the import of lithium ions into a cell occurs to a lower extent than normal.

Genes whose perturbation gives this phenotype (1):
- pzh1 (serine/threonine protein phosphatase Pzh1): pzh1delta (deletion, Substance quantification) PMID:10091581

Identifier: FYPO:0005965
Synonyms: decreased cellular lithium import; decreased lithium import during vegetative growth; decreased lithium import into cell; decreased lithium ion import; reduced lithium import
Parent terms: is a abnormal lithium import
